# DNA topological change

Organism: Danio rerio
Source: Gene Ontology annotations
Aspect: biological process
Evidence codes: IBA biological aspect of ancestor; IEA electronic annotation; ISS sequence or structural similarity

The process in which a transformation is induced in the topological structure of a double-stranded DNA helix, resulting in a change in linking number.

Genes annotated directly (8):
- ercc3 (ERCC excision repair 3, TFIIH core complex helicase subunit): involved in, ISS
- top1b (DNA topoisomerase Ib): involved in, IEA; IBA
- top1mt (DNA topoisomerase I mitochondrial): involved in, IEA
- top2a (DNA topoisomerase II alpha): acts upstream of or within, ISS | involved in, IEA
- top2b (DNA topoisomerase II beta): acts upstream of or within, ISS | involved in, IEA
- top3a (DNA topoisomerase III alpha): involved in, IEA; IBA
- top3b (DNA topoisomerase III beta): involved in, IEA
- zgc:173742 (zgc:173742): involved in, IEA; IBA

Identifier: GO:0006265
Parent terms: is a DNA metabolic process; is a DNA conformation change
